# abnormal cervical vertebrae morphology

Organism: Mus musculus
Source: Mouse Genome Informatics, Mammalian Phenotype annotations of single-gene genotypes

any structural anomaly of any or all of the seven bony segments of the spine located anterior to the thoracic vertebrae and caudal to the skull

Genes whose perturbation gives this phenotype (56):
- Pdgfra (platelet derived growth factor receptor, alpha polypeptide): Pdgfra<tm2Sor>/Pdgfra<tm2Sor> PMID:9226440; Pdgfra<tm1Sor>/Pdgfra<tm1Sor> PMID:9226440; Pdgfra<tm5Sor>/Pdgfra<tm5Sor> PMID:11782318
- Foxc1 (forkhead box C1): Foxc1<ch>/Foxc1<ch>
- Hoxb4 (homeobox B4): Hoxb4<tm1Nrm>/Hoxb4<tm1Nrm> PMID:11518511; Hoxb4<tm2.1Nrm>/Hoxb4<tm2.1Nrm> PMID:11518511; Hoxb4<tm2Nrm>/Hoxb4<tm2Nrm> PMID:11518511
- Msgn1 (mesogenin 1): Msgn1<tm1Wb>/Msgn1<tm1Wb> PMID:11124811
- Nkx3-2 (NK3 homeobox 2): Nkx3-2<tm1Bobh>/Nkx3-2<tm1Bobh> PMID:10449756; Nkx3-2<tm1Tno>/Nkx3-2<tm1Tno> PMID:10886375
- Gdf11 (growth differentiation factor 11): Gdf11<tm1Sjl>/Gdf11<+> PMID:10391213
- Sox5 (SRY (sex determining region Y)-box 5): Sox5<tm2.1Vlf>/Sox5<tm2.1Vlf> PMID:18543318
- Wnt3a (WNT family member 3A): Wnt3a<tm1Amc>/Wnt3a<tm1Amc> PMID:11335109
- Myf6 (myogenic factor 6): Myf6<tm1Wb>/Myf6<tm1Wb> PMID:7588068
- Ripply1 (ripply transcriptional repressor 1): Ripply1<tm1.1Sjt>/Y PMID:20346937; Ripply1<tm1.1Sjt>/Ripply1<tm1.1Sjt> PMID:20346937
- Kmt2a (lysine (K)-specific methyltransferase 2A): Kmt2a<tm1Vss>/Kmt2a<+> PMID:11536426
- Hoxd3 (homeobox D3): Hoxd3<tm1Mrc>/Hoxd3<tm1Mrc> PMID:7910549
- Mllt3 (myeloid/lymphoid or mixed-lineage leukemia; translocated to, 3): Mllt3<tm1.1Thr>/Mllt3<tm1.1Thr> PMID:12242306; Mllt3<tm1Thr>/Mllt3<tm1Thr> PMID:12242306
- Tbx1 (T-box 1): Tbx1<tm1(Fgf8)Vite>/Tbx1<+> PMID:16696966
- Polb (polymerase (DNA directed), beta): Polb<tm1a(KOMP)Wtsi>/Polb<tm1a(KOMP)Wtsi>
- rh (rachiterata): rh/rh PMID:4450600
- Wbp11 (WW domain binding protein 11): Wbp11<em1Gcha>/Wbp11<+> PMID:33276377
- Dll3 (delta like canonical Notch ligand 3): Dll3<pu-J>/Dll3<pu-J>
- Pgap4 (post-GPI attachment to proteins GalNAc transferase 4): Pgap4<em1Osbir>/Pgap4<em1Osbir> PMID:35151686
- Hoxd1 (homeobox D1): Hoxd1<tm1Ddu>/Hoxd1<tm1Ddu> PMID:11511348
- Dmrt2 (doublesex and mab-3 related transcription factor 2): Dmrt2<tm1Rjo>/Dmrt2<tm1Rjo> PMID:16387292
- Myf5 (myogenic factor 5): Myf5<tm2(Pdgfa)Sor>/Myf5<tm2(Pdgfa)Sor> PMID:11060232
- Hoxa5 (homeobox A5): Hoxa5<tm1Ljea>/Hoxa5<tm1Ljea> PMID:17417799; Hoxa5<tm1.2Ljea>/Hoxa5<tm1.2Ljea> PMID:17417799
- Ltbp3 (latent transforming growth factor beta binding protein 3): Ltbp3<tm1Bdvc>/Ltbp3<tm1Bdvc> PMID:11790802
- Acvr1 (activin A receptor, type 1): Acvr1<tm1Emsh>/Acvr1<+> PMID:22508565
- Mbtd1 (mbt domain containing 1): Mbtd1<tm1Homy>/Mbtd1<tm1Homy> PMID:21252303
- Pax1 (paired box 1): Pax1<un-ex>/Pax1<un-ex> PMID:9671740; Pax1<tm1Neu>/Pax1<tm1Neu> PMID:9671740; Pax1<un>/Pax1<un> PMID:9671740; 1 more
- Rara (retinoic acid receptor, alpha): Rara<tm1Ipc>/Rara<tm1Ipc> PMID:7607067
- Fgfr3 (fibroblast growth factor receptor 3): Fgfr3<tm1Llm>/Fgfr3<+> PMID:23200862
- Bmp5 (bone morphogenetic protein 5): Bmp5<se>/Bmp5<se> PMID:24539717
- Hoxa4 (homeobox A4): Hoxa4<tm1Bhr>/Hoxa4<+> PMID:7809093; Hoxa4<tm1Mrc>/Hoxa4<tm1Mrc> PMID:7918106
- T (brachyury, T-box transcription factor T): T<c>/T<+> PMID:5906493
- Wfikkn1 (WAP, FS, Ig, KU, and NTR-containing protein 1): Wfikkn1<tm1.1Sjl>/Wfikkn1<tm1.1Sjl> PMID:24019467
- Psip1 (PC4 and SFRS1 interacting protein 1): Psip1<Gt(betageo)1Hgs>/Psip1<Gt(betageo)1Hgs> PMID:16980622
- Rpl38 (ribosomal protein L38): Rpl38<Rbt>/Rpl38<+> PMID:8995757
- Pkdcc (protein kinase domain containing, cytoplasmic): Pkdcc<tm1Hssk>/Pkdcc<tm1Hssk> PMID:19097194
- Tasp1 (taspase, threonine aspartase 1): Tasp1<tm1.1Jjdh>/Tasp1<tm1.1Jjdh> PMID:16951254
- Tbx15 (T-box 15): Tbx15<tm1Akis>/Tbx15<tm1Akis> PMID:15652702
- Mesp2 (mesoderm posterior 2): Mesp2<tm10Ysa>/Mesp2<tm10Ysa> PMID:16996494; Mesp2<tm11Ysa>/Mesp2<tm11Ysa> PMID:16996494
- Tbx6 (T-box 6): Tbx6<rv>/Tbx6<rv> PMID:4073528
- tk (tail-kinks): tk/tk
- Hoxa3 (homeobox A3): Hoxa3<tm1Mrc>/Hoxa3<tm1Mrc> PMID:1673020
- Rai1 (retinoic acid induced 1): Rai1<tm1Jrl>/Rai1<tm1Jrl> PMID:15746153
- Ski (ski proto-oncogene): Ski<tm1Cco>/Ski<tm1Cco> PMID:9284043
- Twsg1 (twisted gastrulation BMP signaling modulator 1): Twsg1<tm1.1Mboc>/Twsg1<tm1.1Mboc> PMID:15013800
- Kat6a (K(lysine) acetyltransferase 6A): Kat6a<tm1Avo>/Kat6a<tm1Avo> PMID:19922872
- Hyal2 (hyaluronoglucosaminidase 2): Hyal2<tm1.1Bfla>/Hyal2<tm1.1Bfla> PMID:18772348
- Fgfrl1 (fibroblast growth factor receptor-like 1): Fgfrl1<tm1.1Ptew>/Fgfrl1<tm1.1Ptew> PMID:19383940
- Hoxa6 (homeobox A6): Hoxa6<tm1Mrc>/Hoxa6<tm1Mrc> PMID:7918106
- Idua (iduronidase, alpha-L): Idua<tm1Efn>/Idua<tm1Efn> PMID:15111796
- Hoxd4 (homeobox D4): Hoxd4<tm1Bhr>/Hoxd4<tm1Bhr> PMID:7750651; Hoxd4<tm1Bhr>/Hoxd4<+> PMID:7750651
- Nell1 (NEL-like 1): Nell1<l7R6-6R>/Nell1<l7R6-6R> PMID:16537572
- Cacna1s (calcium channel, voltage-dependent, L type, alpha 1S subunit): Cacna1s<mdg>/Cacna1s<mdg> PMID:14300095
- sb (stub): sb/sb
- Hoxb (homeobox B cluster): Hoxb<tm1Brd>/Hoxb<tm1Brd> PMID:10885747
- Rarg (retinoic acid receptor, gamma): Rarg<tm4Ipc>/Rarg<tm4Ipc> PMID:9376317; Rarg<tm1Ipc>/Rarg<tm1Ipc> PMID:7607067

Further genes annotated to more specific terms (77):
- Tcf15 (transcription factor 15)
- Btg2 (BTG anti-proliferation factor 2)
- Chuk (conserved helix-loop-helix ubiquitous kinase)
- Flnb (filamin, beta)
- Rgsc987
- Hoxb8 (homeobox B8)
- Psen1 (presenilin 1)
- Sf3b4 (splicing factor 3b, subunit 4)
- Gsc (goosecoid homeobox)
- Wnt9a (WNT family member 9A)
- Eya1 (EYA transcriptional coactivator and phosphatase 1)
- Rgsc498
- Fgfr2 (fibroblast growth factor receptor 2)
- Sema3a (sema domain, immunoglobulin domain (Ig), short basic domain, secreted, (semaphorin) 3A)
- Six1 (sine oculis-related homeobox 1)
- Cirsr (corepressor of RBPJ and splicing regulator)
- Tshz1 (teashirt zinc finger family member 1)
- Cdk10 (cyclin dependent kinase 10)
- Rgsc906
- Pcgf2 (polycomb group ring finger 2)
- Sp3 (trans-acting transcription factor 3)
- Dhrs3 (dehydrogenase/reductase 3)
- Pgap1 (post-GPI attachment to proteins 1)
- Rnf2 (ring finger protein 2)
- Gt(ROSA)26Sor (gene trap ROSA 26, Philippe Soriano)
- Rps7 (ribosomal protein S7)
- Tenm4 (teneurin transmembrane protein 4)
- Hs2st1 (heparan sulfate 2-O-sulfotransferase 1)
- Ift140 (intraflagellar transport 140)
- Deaf1 (DEAF1, transcription factor)
- Ndc1 (NDC1 transmembrane nucleoporin)
- Hoxb3 (homeobox B3)
- Bmi1 (Bmi1 proto-oncogene, polycomb ring finger)
- us (urogenital syndrome)
- Cdx1 (caudal type homeobox 1)
- Col10a1 (collagen, type X, alpha 1)
- Scmh1 (Scm polycomb group homolog 1)
- Suz12 (SUZ12 polycomb repressive complex 2 subunit)
- E2f6 (E2F transcription factor 6)
- Chtop (chromatin target of PRMT1)
- Hoxb2 (homeobox B2)
- kkt (kyphoscoliosis kinked tail)
- Hoxd (homeobox D cluster)
- Cert1 (ceramide transporter 1)
- Sh3pxd2a (SH3 and PX domains 2A)
- Ccn2 (cellular communication network factor 2)
- Cyp26a1 (cytochrome P450, family 26, subfamily a, polypeptide 1)
- Lfng (LFNG O-fucosylpeptide 3-beta-N-acetylglucosaminyltransferase)
- Pds5a (PDS5 cohesin associated factor A)
- Rgsc576
- Fgfr1 (fibroblast growth factor receptor 1)
- Ring1 (ring finger protein 1)
- Hoxb6 (homeobox B6)
- Cdx2 (caudal type homeobox 2)
- Rgsc955
- Cbx2 (chromobox 2)
- Pcgf6 (polycomb group ring finger 6)
- Mirc1
- Tbx18 (T-box18)
- Ppp5c (protein phosphatase 5, catalytic subunit)
- Myoz1 (myozenin 1)
- Hoxc8 (homeobox C8)
- Scn8a (sodium channel, voltage-gated, type VIII, alpha)
- Phc1 (polyhomeotic 1)
- Lmo4 (LIM domain only 4)
- Rgsc776
- Chrd (chordin)
- Mtf2 (metal response element binding transcription factor 2)
- Shh (sonic hedgehog signaling molecule)
- H13 (histocompatibility 13)
- Rarb (retinoic acid receptor, beta)
- Bmp4 (bone morphogenetic protein 4)
- Phc2 (polyhomeotic 2)
- Sf3b1 (splicing factor 3b, subunit 1)
- Npr2 (natriuretic peptide receptor 2)
- Fstl1 (follistatin-like 1)
- Hoxb5 (homeobox B5)

Identifier: MP:0003048
Parent terms: is a abnormal presacral vertebrae morphology
Child terms with annotated genes: abnormal cervical atlas morphology (52); abnormal cervical axis morphology (37); cervical vertebral transformation (47); cervical vertebral fusion (45); decreased cervical vertebrae number (5); cervical vertebrae degeneration (1); increased cervical vertebrae number (1)
